GO term: N-(long-chain-acyl)ethanolamine deacylase activity
Species: Mus musculus
Database: Gene Ontology annotations
Description: Catalysis of the reaction: H2O + N-(long-chain-acyl)ethanolamine = ethanolamine + a fatty acid.
Identifier: GO:0047412
Synonyms: acylethanolamine amidase activity; N-(long-chain-acyl)ethanolamine amidohydrolase activity; N-acylethanolamine amidohydrolase activity
Parent terms: is a hydrolase activity, acting on carbon-nitrogen (but not peptide) bonds, in linear amides
Aspect: molecular function
Evidence codes: IEA electronic annotation; ISO sequence orthology; ISS sequence or structural similarity

Genes annotated directly (2):
- Naaa (N-acylethanolamine acid amidase): enables, IEA; ISS; ISO
- Faah (fatty acid amide hydrolase): enables, IEA
